# Ullrich congenital muscular dystrophy 2

Organism: Homo sapiens
Source: Alliance of Genome Resources disease annotations
Evidence codes: IAGP association of genotype and phenotype

An Ullrich congenital muscular dystrophy characterized by joint hypermobility, proximal contractures, and muscle weakness precluding ambulation that has material basis in homozygous mutation in the COL12A1 gene on chromosome 6q.

Associated genes (1):
- COL12A1 (collagen type XII alpha 1 chain): implicated, IAGP

Identifier: DOID:0060948
Synonyms: UCMD2
Parent terms: is a Ullrich congenital muscular dystrophy
